Organism: Homo sapiens
Source: Enrichr library WikiPathway 2023 Human
Set type: genes taking part in a curated pathway
Resource: https://www.wikipathways.org/

Genes (9):
- ATR (ATR checkpoint kinase)
- RPA1 (replication protein A1)
- ATRIP (ATR interacting protein)
- TOPBP1 (DNA topoisomerase II binding protein 1)
- CHEK1 (checkpoint kinase 1)
- RAD9A (RAD9 checkpoint clamp component A)
- RAD1 (RAD1 checkpoint DNA exonuclease)
- RAD9B (RAD9 checkpoint clamp component B)
- HUS1 (HUS1 checkpoint clamp component)

Gene set: ATR Signaling WP3875
